Transcription factor: CASZ1 (castor zinc finger 1)
Species: Homo sapiens
Database: ChEA3 tissue library, upper GI
Content: genes co-expressed with the factor in samples of this tissue

Co-expressed genes (300):
ARPC3P1, DGCR8, KMT2D, KLHDC7A, SLC1A7, OPN1SW, KL, ADCY3, RP11-320L11.2, CTAGE9, LIPJ, PGAM4, PCDHGC5, IGHV3-13, AP000654.5, USP44, RP5-1119A7.11, DYNLL1P3, YME1L1P1, RP11-261C10.8, BDH2P1, RP5-972B16.2, DNAJC19P9, FKBP4P6, AF131216.1,
RP11-972K6.1, ASIP, RP11-1217F2.9, RAB43P1, YWHAZP3, KRT8P39, EPAS1, TNFSF12-TNFSF13, RP11-760D2.13, HRCT1, CTD-2192J16.24, PNPLA6, BLTP2, ZNF322P1, RP11-529J17.3, RP11-64B16.2, ZNF75A, AOX1, DPP9, FBXL14, PNRC2P1, ZHX3, RP11-6B6.3, C19orf48P, RP11-849F2.10,
SUDS3P1, RP11-162P23.2, ADCY9, NRROS, MTRNR2L4, IGHV3-74, NPR1, MTCO3P22, CCNL1, EEF1GP1, CHIA, CD2, KIAA0513, ABCC1, MRPS12, PLAAT5, AL049829.1, ACACB, MTND4P12, INSRR, RNF213, RPL7P21, NEDD8-MDP1, LMTK1, SIAE,
SPATA25, PODN, RP3-354N19.3, DDX39B, UBR4, NXPH3, SCARA5, TPSD1, NOP53, UNC13B, BANF1P3, ACTN2, MAPK9, BMS1P8, IGHV3-66, ABCA7, CSNK2A3, SIGLEC1, RP11-760D2.7, CSKMT, FZD9, MT1JP, RREB1, ANKRD33B, RTL1,
TBC1D16, PCDHGA12, ANO2, CMA1, KRT18P4, CTC1, ADAMTS15, KLF9, CLEC4G, RABGGTB, CDC42BPB, HTT, MARF1, CDS2, HIPK2, HES7, BLTP3A, PTPRS, RP11-701H24.9, PKD1, PHB2, A4GALT, TM2D1, AL358113.1, EEF1A1P11,
EIF4A2, GTF2A1L, GNL3, MCM9, VDAC1P4, RP11-544O24.2, PDXK, HOXD1, UBAP2L, RPL5P1, NUDT18, C3, LRP1, IGF2R, EIF4EBP2, COX20P1, MED13L, SCAND3, PKP4, PCDHGB7, PPTC7, UBE4B, FAM20A, RANBP1, UBAP2,
PPP1R16B, TMC5, CCAR1, LILRA4, VPS13D, KLF13, NOP56, CELSR2, UBE2Q2P6, NBEAL2, RP11-534L20.4, SNX19, RP11-490H24.5, CHPF2, RBMX, TAF1D, CRB2, CDK18, SBF1, CDC50B, NDST1, LRP5, FAM222A, SNHG32, PZP,
ATP13A2, TRAK2, INMT, PLXNB1, SETD3, NOP58, GATA2, ARHGEF37, SHC3, AGAP7P, RP11-302B13.5, RACK1, SMG1P4, LAMA2, POLRMTP1, ZZEF1, CLEC16A, DKC1, MAGED4, FBXW2, TMEM107, PIK3R2, EXOC4, SRCAP, ABTB2,
USP19, CUL9, CDON, TRAF1, RAPGEF1, ZBTB16, HUWE1, CNOT6LP1, LONRF1, TAF5L, HECTD4, SGK1, AMBRA1, MUS81, H4C9, VEZF1P1, PACSIN2, FCGR2A, MICALL2, SLFNL1, FAM53B, SETD7, USP38, DOCK6, VMP1,
PTGIS, MAPK11, AC005534.6, RGL4, CTSG, NPM1P14, HIPK1, GNPTAB, IFRD2, RPL4P5, LRPPRC, HERC2, KLHL25, MEIS3P1, TFCP2L1, WBP1, ZNF137P, MICALL1, PCNX1, RPL3, ITPR3, RALGAPA2, RUBCN, BAGE2, MST1R,
IL13RA1, PFKFB2, ABCA2, IGSF11, TMEM171, PACS1, RP11-231C18.3, UST, SLC26A3, HSPG2, EPB41L1, DAB2IP, ZFYVE26, CYP4Z1, MGAT5, PTPRJ, RP11-1212A22.1, MRPL37P1, CFL1P7, IL4R, TRANK1, RPL35AP32, ARHGAP35, GCN1, RP11-395C17.1,
RP11-317B7.2, AC126365.1, UQCRC2P1, ARHGEF11, CD177P1, LMTK2, ELAPOR1, RP11-887P2.3, JADE2, C19orf44, DAQB-331I12.15, POM121L8P, ADAM15, ARRDC2, SLC25A5P3, CASP5, GUCA2A, EIF1P7, PCDHGB1, AMFR, TRO, VWF, RPL7P9, SORT1, NF2
